# FARSA

Organism: Homo sapiens
Source: miEAA, NPInter mature

microRNAs (12):
- hsa-miR-185-3p
- hsa-miR-193a-3p
- hsa-miR-193b-3p
- hsa-miR-221-3p
- hsa-miR-300
- hsa-miR-369-3p
- hsa-miR-373-3p
- hsa-miR-381-3p
- hsa-miR-503-3p
- hsa-miR-624-3p
- hsa-miR-762
- hsa-miR-92a-2-5p
